Organism: Homo sapiens
Source: Enrichr library PhenGenI Association 2021
Set type: genes mapped to variants associated with a trait
Resource: https://www.ncbi.nlm.nih.gov/gap/phegeni

Genes (49):
- ADAMTS15 (ADAM metallopeptidase with thrombospondin type 1 motif 15)
- ADAMTS8 (ADAM metallopeptidase with thrombospondin type 1 motif 8)
- MIR135A2 (microRNA 135a-2)
- ZFP2 (ZFP2 zinc finger protein)
- CRYAA (crystallin alpha A)
- NCBP3 (nuclear cap binding subunit 3)
- COXFA4 (cytochrome c oxidase associated subunit FA4)
- LINC01029 (long independently transcribed non-coding RNA 1029)
- RBFOX1 (RNA binding fox-1 homolog 1)
- RPS29P18 (ribosomal protein S29 pseudogene 18)
- ENTREP2 (endosomal transmembrane epsin interactor 2)
- SMOC1 (SPARC related modular calcium binding 1)
- ISCA1P6 (iron-sulfur cluster assembly 1 pseudogene 6)
- PLAUR (plasminogen activator, urokinase receptor)
- GCKR (glucokinase regulator)
- NIPAL3 (NIPA like domain containing 3)
- ZC3H7B (zinc finger CCCH-type containing 7B)
- DPP10 (dipeptidyl peptidase like 10)
- ZNF407 (zinc finger protein 407)
- NLRP3 (NLR family pyrin domain containing 3)
- RUNDC3B (RUN domain containing 3B)
- RPL22P7 (ribosomal protein L22 pseudogene 7)
- IGSF8 (immunoglobulin superfamily member 8)
- CHADL (chondroadherin like)
- CTSL (cathepsin L)
- HSPA8P8 (heat shock protein family A (Hsp70) member 8 pseudogene 8)
- ZNF354B (zinc finger protein 354B)
- IRGC (immunity related GTPase cinema)
- STPG1 (sperm tail PG-rich repeat containing 1)
- LOC101927998
- CDH2 (cadherin 2)
- RANGAP1 (Ran GTPase activating protein 1)
- FBXO32 (F-box protein 32)
- SMC1B (structural maintenance of chromosomes 1B)
- BDP1P (B double prime 1 pseudogene)
- IMPDH1P6 (inosine monophosphate dehydrogenase 1 pseudogene 6)
- ING2 (inhibitor of growth family member 2)
- MRPL51P2 (mitochondrial ribosomal protein L51 pseudogene 2)
- SYNPR (synaptoporin)
- PA2G4P3 (proliferation-associated 2G4 pseudogene 3)
- RNU6-36P (RNA, U6 small nuclear 36, pseudogene)
- SYNPR-AS1 (SYNPR antisense RNA 1)
- RWDD4 (RWD domain containing 4)
- MIR6889 (microRNA 6889)
- SERGEF (secretion regulating guanine nucleotide exchange factor)
- L3MBTL2 (L3MBTL histone methyl-lysine binding protein 2)
- NTAQ1 (N-terminal glutamine amidase 1)
- CMTM7 (CKLF like MARVEL transmembrane domain containing 7)
- EP300 (EP300 lysine acetyltransferase)

Set: Insulin-Like Growth Factor Binding Protein 1
